Organism: Caenorhabditis elegans
Source: WormEnrichr library GO Biological Process AutoRIF
Set type: genes linked to the term through PubMed papers that mention both

Genes (44):
- aak-2 (5'-AMP-activated protein kinase catalytic subunit alpha-2)
- arf-6 (ADP-ribosylation factor 6)
- casy-1 (Calsyntenin C-terminal domain-containing protein;Secreted calsyntenin-1)
- catp-5 (Cation-transporting ATPase;Cation-transporting ATPase catp-5)
- catp-6 (Cation-transporting ATPase 13A3;Cation-transporting P-type ATPase N-terminal domain-containing protein;putative cation-transporting ATPase catp-6)
- catp-7 (Cation-transporting ATPase)
- ceh-23 (Homeobox protein ceh-23)
- cep-1 (Transcription factor cep-1)
- cil-7 (CILiary localization)
- cnnm-5 (Metal transporter cnnm-5)
- crtc-1 (CREB-regulated transcription coactivator 1 homolog)
- cua-1 (P-type Cu(+) transporter)
- daf-11 (Receptor-type guanylate cyclase daf-11;guanylate cyclase)
- daf-16 (Forkhead box protein O)
- daf-4 (Cell surface receptor daf-4;Serine/threonine-protein kinase receptor;receptor protein serine/threonine kinase)
- daf-7 (Dauer larva development regulatory growth factor daf-7)
- dbl-1 (Protein dbl-1)
- dyn-1 (Dynamin)
- egl-4 (cGMP-dependent protein kinase;cGMP-dependent protein kinase egl-4)
- elt-2 (Transcription factor elt-2)
- gck-2 (Mitogen-activated protein kinase kinase kinase kinase)
- gcy-9 (Receptor-type guanylate cyclase gcy-9)
- glo-3 (Gut granule LOss)
- hsp-16.1 (Heat shock protein Hsp-16.1/Hsp-16.11)
- ina-1 (Integrin alpha ina-1)
- let-23 (Receptor tyrosine-protein kinase let-23;receptor protein-tyrosine kinase)
- lin-45 (Raf homolog serine/threonine-protein kinase)
- lmp-1 (LAMP family protein lmp-1)
- mdt-15 (Mediator of RNA polymerase II transcription subunit 15)
- mdt-28 (Coiled-coil domain-containing protein mdt-28)
- nlg-1 (Carboxylesterase type B domain-containing protein;Neuroligin-1)
- nrde-3 (Nuclear RNAi defective-3 protein)
- oct-1 (Organic cation transporter 1)
- oct-2 (Major facilitator superfamily (MFS) profile domain-containing protein)
- osm-3 (Osmotic avoidance abnormal protein 3)
- pkc-1 (Protein kinase C;Protein kinase C-like 1B)
- sir-2.1 (NAD-dependent protein deacetylase sir-2.1)
- sma-6 (Serine/threonine-protein kinase receptor sma-6)
- swip-10 (Metallo-beta-lactamase domain-containing protein 1)
- tax-2 (Cyclic nucleotide-binding domain-containing protein)
- tax-4 (Cyclic nucleotide-gated channel)
- unc-116 (Kinesin heavy chain)
- unc-50 (Protein unc-50)
- vab-3 (Paired box protein 6 homolog)

Gene set: regulation of transport (GO:0051049)
